microRNA set: ornithine decarboxylase activity (GO:0004586)
Species: Mus musculus
Database: miEAA, GO Annotations indirect mature

microRNAs (7):
- mmu-miR-181a-5p
- mmu-miR-27a-3p
- mmu-miR-297a-5p
- mmu-miR-30e-5p
- mmu-miR-340-5p
- mmu-miR-362-5p
- mmu-miR-7b-5p
